Organism: Homo sapiens
Source: UniBind robust binding sites (part 2 of 5)
Method: ChIP-seq peaks with a well-placed motif match, within 1000 bases of a transcription start site; from most of the collection's experiments

Genes with a site, most supported first, continued:
SPAST, BIRC6, ENSG00000119812, STRN, HEATR5B, GPATCH11, NDUFAF7, CEBPZ, ATL2, SRSF7, GEMIN6, THADA, PRKCE, SOCS5, ENSG00000222005, PPP4R3B-DT, PPP4R3B, PUS10, PEX13, LINC02579, SERTAD2, CEP68, LINC02245, C1D, PPP3R1,
AC017083.1, APLF, FBXO48, MXD1, PCBP1, PCBP1-AS1, MCEE, MPHOSPH10, SMYD5, MTHFD2, AC073263.2, INO80B, INO80B-WBP1, HTRA2, POLE4, SUCLG1, ENSG00000289076, SH2D6, AC062037.3, ST3GAL5, IMMT, AC009309.1, RNU2-63P, LOC105374852, ZNF514,
ZNF2, ENSG00000289685, SNRNP200, KANSL3, ANKRD36B, TMEM131, TXNDC9, EIF5B, PDCL3, TGFBRAP1, FHL2, AC064869.1, RANBP2, CCDC138, BCL2L11, ENSG00000278962, SLC35F5, EN1, UGGT1, ENSG00000289982, SMPD4BP, MZT2A, CCNT2, ENSG00000224043, RIF1,
TTC21B, ENSG00000213160, METAP1D, OLA1, WDR75, ENSG00000288866, STK17B, SF3B1, HSPE1, HSPD1, HSPE1-MOB4, MOB4, MARS2, PLCL1, SATB2, NIF3L1, PPIL3, CYP20A1, ENSG00000289294, KLF7, MIR7845, IDH1, PIKFYVE, RPE, TNS1,
AAMP, PNKD, USP37, CNOT9, TTLL4, NHEJ1, ANKZF1, ATG9A, MIR153-1, DNPEP, DNPEP-AS1, GMPPA, AC053503.5, ASIC4, ACSL3, RHBDD1, ENSG00000290086, MFF, MFF-DT, PTMA, COPS7B, EIF4E2, TIGD1, MIR5001, MIR4441,
HDAC4, HDAC4-AS1, COPS9, RNPEPL1, CAPN10, CAPN10-DT, ATG4B, THAP4, D2HGDH, AC114730.1, AL034548.1, ZCCHC3, SRXN1, FKBP1A, ENSG00000274322, MIR6869, ADISSP, MAVS, PCNA, CRLS1, MCM8-AS1, TMX4, ENSG00000229766, SLX4IP, TASP1,
DSTN, SNX5, MGME1, SMIM26, ENSG00000284776, LINC01431, ENSG00000279322, PYGB, HM13, MIR3193, TTLL9, CBFA2T2, E2F1, CHMP4B, ZNF341-AS1, RALY, RALY-AS1, PIGU, TRPC4AP, MMP24, ENSG00000235214, EIF6, UQCC1, PHF20, TTI1,
RPRD1B, DHX35, ENSG00000261431, AL023803.3, ZHX3, OSER1, OSER1-DT, CTSA, NEURL2, NCOA5, STAU1, ZNFX1, ZFAS1, SNORD12C, ENSG00000274760, ENSG00000277830, RNF114, AL161937.1, LINC01275, ADNP, ADNP-AS1, AURKA, CSTF1, MTG2, ENSG00000289537,
LAMA5, DIDO1, GID8, YTHDF1, RTEL1-TNFRSF6B, RTEL1, ARFRP1, ZGPAT, DNAJC5, TCEA2, OPRL1, RGS19, ENSG00000270533, ATP5PF, GABPA, HEMK2, USP16, AF129075.2, CFAP298, CFAP298-TCP10L, GART, RCAN1, ENSG00000288711, SETD4, ENSG00000236677,
CBR1, ENSG00000289001, DYRK1A, AP001437.1, AP001437.2, C2CD2, ZBTB21, ZNF295-AS1, PDXK, PFKL, POFUT2, ENSG00000223768, ENSG00000288885, LINC01694, C21orf58, PCNT, USP18, DERL3, CABIN1, BCRP3, ENSG00000284233, ENSG00000237601, CRYBB2P1, HPS4, SRRD,
TTC28, HSCB, CHEK2, NEFH, AC000035.1, SMTN, EIF4ENIF1, AL096701.4, LINC01399, TOM1, AL008635.1, Z82244.2, RBFOX2, APOL2, EIF3D, GGA1, GCAT, ANKRD54, POLR2F, C22orf23, PLA2G6, MAFF, CSNK1E, TAB1, MIEF1,
ATF4, RPS19BP1, SACK1F, TNRC6B, SLC25A17, ZC3H7B, POLR3H, PMM1, SNU13, C22orf46P, SMDT1, NDUFA6, NDUFA6-DT, AL021878.2, TCF20, ENSG00000182057, CYB5R3, SCUBE1-AS1, PARVB, PRR5, PRR5-ARHGAP8, SIRAL2, GTSE1, GTSE1-DT, TBC1D22A,
TRCR1, NCAPH2, LMF2, SCO2, ENSG00000144455, ITPR1, ITPR1-DT, CRELD1, EMC3, ENSG00000291224, TATDN2, ENSG00000289763, ATG7, VGLL4, TSEN2, ANKRD28, AC090945.1, CMC1, STT3B, ENSG00000288926, ULK4, EXOSC7, ZDHHC3, FYCO1, ENSG00000288717,
SCAP, SMARCC1, MAP4, ZNF589, SHISA5, SLC25A20, DALRD3, KLHDC8B, USP4, GMPPB, IP6K1, IFRD2, HYAL3, NAA80, HYAL1, TUSC2, RASSF1, RASSF1-AS1, CISH, RBM15B, TWF2-DT, TWF2, SPCS1, RFT1, TKT,
TASOR, ARHGEF3, APPL1, HESX1, ARF4, ENSG00000272146, ABHD6, RPP14, HTD2, PDHB, ATXN7, SCAANT1, SHQ1, GXYLT2, FAM86DP, LINC02018, GBE1, NIT2, LINC01215, MORC1, RMP64, NEPRO-AS1, ATP6V1A, NAA50, QTRT2,
CCDC191, TMEM39A, GSK3B-DT, LRRC58, BTNL12P, FAM162A, PDIA5, UMPS, ENSG00000288713, FAM86JP, LINC02614, AC092903.2, MIR7976, TPRA1, MCM2, RUVBL1, EEFSEC, RAB7A, ACAD9, ACAD9-DT, ENSG00000206417, TMCC1, TMCC1-DT, PIK3R4, TOPBP1,
ENSG00000291042, RYK, SLC25A36, ATP1B3, U2SURP, U2SURP-AS1, GYG1, SERP1, EIF2A, ENSG00000244265, MBNL1, RAP2B, AC117394.2, ENSG00000289885, DHX36, TIPARP, LINC00886, AC092944.1, MYNN, TBL1XR1, ZMAT3, PIK3CA, PIK3CA-DT, FXR1, PARL,
RPSAP31, ENSG00000283765, VPS8, EIF4A2, AC112907.3, RFC4, AC112907.1, ATP13A3, ENSG00000233058, XXYLT1, ENSG00000290762, ENSG00000260261, UBXN7, NCBP2, NCBP2AS2, DRC9, LMLN, TMEM175, GAK, UVSSA, TACC3, TMEM129, NELFA, SH3BP2, MRFAP1L2,
LINC02482, TADA2B, CFAP184, GRPEL1, ACOX3, TRMT44, FAM86KP, CPEB2, CPEB2-DT, QDPR, ENSG00000283219, MED28, MED28-DT, LCORL, LOC105374524, PI4K2B, SEPSECS, ENSG00000281501, RBPJ, RELL1, PGM2, WDR19, ENSG00000249207, SMIM14, SMIM14-DT,
GUF1, LNX1, EXOC1, SRP72, ENSG00000289393, UBA6, UBA6-DT, UTP3, RUFY3, COX18, ANKRD17, G3BP2, USO1, NAAA, NUP54, ENSG00000286074, CNOT6L, HNRNPD, ENSG00000272677, HELQ, MRPS18C, ENSG00000284968, SMARCAD1, SMARCAD1-DT, EIF4E,
AC019131.1, MTTP, TRMT10A, H2AZ1, ENSG00000245322, UBE2D3, CISD2, SLC9B2, TBCK, AIMP1, LEF1, LEF1-AS1, RPL34, RPL34-DT, ELOVL6, AP1AR, ENSG00000260526, GTF2IP12, ENSG00000291203, SPRY1, LARP1B, PGRMC2, ENSG00000151611, ETFDH, C4orf46,
TMA16, NEK1, WWC2-AS1, SNX25, UFSP2, CFAP96, RNU6-1055P, F11-AS1, EXOC3, ENSG00000221990, MRPL36, LOC124901165, AC126768.3, NSUN2, SRD5A1, LINC02226, MIR4458HG, AC091965.1, CCT5, ATPSCKMT, SUB1, LOC124900957, ENSG00000290548, DNAJC21, SKP2,
LMBRD2, NADK2, EGFLAM-AS4, DAB2, ENSG00000289699, RIMOC1, ZBTB35, ERCC8, NDUFAF2, KIF2A, ENSG00000288643, DIMT1, IPO11, ADAMTS6, CENPH, ENSG00000280187, CDK7, CCDC125, AK6, RAD17, TAF9, MRPS27, POC5, F2R, ENSG00000225407,
SCAMP1, SCAMP1-AS1, HOMER1, RASA1, CCNH, ENSG00000285190, TMEM161B, TMEM161B-DT, POLR3G, MBLAC2, RIOK2, AC008883.3, MAN2A1, STARD4, STARD4-AS1, ENSG00000224032, SNORA13, APC, ATG12, AP3S1, SRFBP1, LMNB1, LMNB1-DT, ISOC1, FNIP1,
ENSG00000273217, ENSG00000279584, TH2LCRR, HSPA4, ENSG00000279691, AC113410.4, SMAD5, ENSG00000275646, BRD8, KIF20A, HSPA9, ENSG00000280987, SNHG4, PAIP2, APBB3, SLC35A4, MIR6831, HARS2, HARS1, DIAPH1, ENSG00000228737, LARS1, TCERG1, PPARGC1B, HMGXB3,
TIGD6, TCOF1, SLC36A1, ATOX1, G3BP1, LOC100652758, CNOT8, THG1L, CLINT1, SLU7, HMMR, NUDCD2, LINC01366, ENSG00000288615, STK10, STC2, CPLX2, NOP16, HIGD2A, HNRNPAB, ENSG00000289390, CANX, MGAT1, ENSG00000280161, TRIM41,
MIR4638, TRIM52, ENSG00000248275, WRNIP1, RPP40, LYRM4-AS1, RIOK1, CAGE1, TXNDC5, PAK1IP1, C6orf52, ERVFRD-1, NOL7, ENSG00000261071, NUP153, ENSG00000272269, ALDH5A1, C6orf62, LINC02828, BTN3A2, HMGN4, ABT1, ZNF165, AL121944.1, ENSG00000225173,
PPP1R11, TRIM39, HCG18, ENSG00000270604, MRPS18B, PPP1R10, GTF2H4, ENSG00000288473, VARS1, ZBTB12, SKIC2, NELFE, PPT2, PPT2-EGFL8, LOC100507547, ENSG00000285085, BRD2, SLC39A7, RNY4P10, RXRB, TAPBP, NUDT3, FANCE, SRPK1, MTCH1,
SAYSD1, ENSG00000237947, FOXP4, FOXP4-AS1, ABCC10, XPO5, POLH, SLC29A1, TNFRSF21, MCM3, GSTA4, RN7SK, PHF3, PHIP, AL356776.2, HMGN3, TENT5A, UBE3D, ENSG00000271793, FBXL4, PNISR, ENSG00000228506, ASCC3, ENSG00000260000, ATG5,
SEC63, CD164, AL359711.2, SMPD2, PPIL6, GTF3C6, RPF2, SLC60A2, SLC60A2-DT, REV3L, TRAF3IP2-AS1, HDAC2, ENSG00000228624, RWDD1, ENSG00000289304, GOPC, CEP85L, SLC18B1, VTA1, NMBR, AIG1, LTV1, DCPH1, RMND1, TFB1M,
SYNJ2, SOD2, MPC1, ENSG00000261420, MIR3939, LINC01558, FAM120B, AC073957.1, NUDT1, MRM2, ENSG00000286192, SNX8, EIF3B, TTYH3, AC072054.1, AP5Z1, AIMP2, PMS2, EIF2AK1, AC004895.1, USP42, ETV1, POLR1F, IGF2BP3, HIBADH,
ZNRF2, GARS1, ENSG00000196295, AVL9, LSM5, HERPUD2, HERPUD2-AS1, C7orf25, UBE2D4, NUDCD3, PPIA, H2AZ2, H2AZ2-DT, CCT6A, PSPH, VKORC1L1, RABGEF1, AC027644.3, TMEM248, POM121, PMS2P7, STAG3L3, NSUN5, BUD23, DNAJC30,
ENSG00000277072, ENSG00000289346, ENSG00000290833, YWHAG, LINC03009, VPS50, BHLHA15, ZNF3, AGFG2, UFSP1, VGF, PLOD3, ZNHIT1, FIS1, ENSG00000232445, PRKRIP1, ENSG00000290830, FAM185A, AC105052.5, FBXL13, ARMC10, PUS7, HBP1, IMMP2L, ENSG00000004866,
RBM28, RNU7-27P, LINC-PINT, NUP205, IFT56, NDUFB2, NDUFB2-AS1, ENSG00000286171, AC073140.2, PDIA4, ZNF783, ABCF2, ABCF2-H2BK1, ACTR3B, ENSG00000289146, ENSG00000223508, ERICH1, CLN8, KBTBD11-OT1, ARHGEF10, MCPH1, MCPH1-DT, MIR4659B, ERI1, ENSG00000248538,
NEIL2, DLC1, VPS37A, CNOT7, ATP6V1B2, NUDT18, REEP4, BNIP3L, SDAD1P1, UBXN8, TEX15, WRN, PURG, MAK16, TTI2, SNORD13, EIF4EBP1, AP3M2, AC103724.3, IKBKB, IKBKB-DT, POLB, SLC20A2, SMIM19, FNTA,
SPIDR, MCM4, PRKDC, PCMTD1, ENSG00000228801, ATP6V1H, ENSG00000270980, MTFR1, MYBL1, LACTB2, XKR9, ENSG00000285579, PABPC1, ZNF706, RRM2B, ENSG00000246263, LOC101927245, ENSG00000253669, ATP6V1C1, AP003550.1, SLC25A32, DCAF13, ENSG00000251003, SYBU, ENSG00000248050,
DERL1, ATAD2, NDUFB9, TATDN1, SQLE, SQLE-DT, ST3GAL1, ENSG00000261220, ENSG00000289050, ZFAT, CHRAC1, ENSG00000264668, ZNF696, EEF1D, TIGD5, PLEC, OPLAH, HSF1, BOP1, AC084125.1, SLC33A2, ZNF250, RCL1, UHRF2, KDM4C,
SNAPC3, PLIN2, ACER2, AL391834.3, FOCAD, NDUFB6, DNAJA1, APTX, CHMP5, BAG1, AQP3, IL11RA, UNC13B, CLTA, GNE, RNF38, ZBTB5, POLR1E, ALDH1B1, FXN, ABHD17B, C9orf85, CARNMT1, TLE4, RMI1,
NAA35, CDK20, GADD45G, ENSG00000285907, MIRLET7A1HG, AOPEP, AL157936.1, ENSG00000158169, RNU6-1160P, SLC35D2, CDC14B, ZNF510, TSTD2, NCBP1, TRMO, AL499604.1, ANP32B, TRIM14, KLF4, PTBP3, INIP, PRPF4, CDC26, TRIM32, ASTN2,
TTLL11, RBM18, MRRF, DENND1A, NR6A1, RPL35, ARPC5L, ENSG00000289285, GOLGA1, RN7SL30P, TTC16, PTRH1, CDK9, MIR3960, MIR2861, PTGES2, PTGES2-DT, TBC1D13, NUP188, DOLK, TOR1A, FUBP3, EXOSC2, GTF3C4, DDX31,
SURF1, SURF2, MRPS2, PIERCE1, TMEM250, ENSG00000279813, CARD9, ENSG00000289701, NOTCH1, SNHG7, PHPT1, EDF1, ENSG00000148362, MAN1B1, MAN1B1-DT, TUBB4B, AKAP17A, MOSPD2, FANCB, PIGA, AP1S2, SYAP1, TXLNG, RBBP7, KLHL15,
EIF2S3, ARX, USP9X, ELK1, UXT, UXT-AS1, FTSJ1, EBP, ENSG00000286268, PIM2, ENSG00000279155, ENSG00000288053, USP27X-DT, USP27X, CCNB3, FAM120C, TSR2, GNL3L, AL034397.2, PHKA1, ENSG00000278039, ITM2A, CHM, GLA, HNRNPH2,
AL035427.1, AL035427.2, BEX4, BEX2, DNAAF6, NUP62CL, ENSG00000289923, NXT2, UBE2A, CUL4B, CHCHD2P1, STAG2, ENSG00000232412, ZNF280C, HPRT1, PABIR3, PABIR2, SMIM10, CT55, FMR1, FMR1-AS1, ENSG00000274086, EOLA1, EOLA1-DT, ENSG00000241489,
EOLA2, EOLA2-DT, NSDHL, CETN2, IDH3G, SSR4, HCFC1, TKTL1, TEX28, LAGE3, CLIC2, AL645608.1, AL645608.8, PUSL1, INTS11, CPTP, MXRA8, CCNL2, VWA1, LINC01770, SSU72, SSU72-AS1, AL691432.2, GNB1, TMEM52,
FAAP20, MORN1, RER1, PEX10, MEGF6, ENSG00000227589, LINC01134, PHF13, KLHL21, DNAJC11, PARK7, CTNNBIP1, UBE4B, KIF1B, MAD2L2, CLCN6, MTHFR, NPPB, TNFRSF1B, MIR7846, DHRS3, ENSG00000288927, ENSG00000235084, ENSG00000237301, FAM131C,
CPLANE2, NECAP2, BX284668.6, ENSG00000290122, CROCC, UBR4, EMC1-AS1, CAPZB, ENSG00000158747, MICOS10, MICOS10-DT, ENSG00000270136, DDOST, SH2D5, AL663074.1, ALPL, ELOA, GALE, PNRC2, NIPAL3, SRRM1, CLIC4, TMEM50A, RHCE, MACO1,
AUNIP, AL033528.2, CEP85, ENSG00000289452, ARID1A, AL512408.1, ENSG00000290006, NUDC, TENT5B, WDTC1, ENSG00000224311, GPR3, STX12, AL020997.2, DNAJC8, SNHG12, SNORA16A, YTHDF2, AL009181.1, LINC01756, MATN1-AS1, PUM1, ADGRB2, PTP4A2, LOC128031832,
KHDRBS1, TMEM39B, AL445248.1, CCDC28B, RBBP4, TSLIG1, S100PBP, YARS1, C1orf216, ADPRS, TRAPPC3, THRAP3, LSM10, MRPS15, SNIP1, EPHA10, YRDC, C1orf122, MTF1, ENSG00000230955, SF3A3, UTP11, MYCBP, NDUFS5, LINC02811,
RLF, ZFP69B, ZFP69B-DT, CTPS1, ENSG00000228776, ENSG00000285728, ZNF691-DT, ZNF691, SLC2A1, SLC2A1-DT, LOC107984948, RPS8, AL592166.1, SNORD55, DYNLT4, BTBD19, ENSG00000290041, EIF2B3, LINC01144, PRDX1, GPBP1L1, MAST2, TTC39A, KTI12, AL445685.1,
ENSG00000285839, BTF3L4, CC2D1B, AL513218.2, CZIB, CZIB-DT, MAGOH, MAGOH-DT, TTC4, NFIA, USP1, FOXD3, FOXD3-AS1, ITGB3BP, EFCAB7, JAK1, ENSG00000288804, DNAJC6, ENSG00000290094, IL23R, AL359894.1, LINC03102, CTH, LRRIQ3, FPGT,
FPGT-TNNI3K, ACADM, ENSG00000230863, RPF1, PKN2, PKN2-AS1, LRRC8B, ENSG00000226394, ENSG00000225446, LINC02609, CDC7, BTBD8, RPL5, TMED5, CCDC18, BCAR3, MIR760, AL049796.1, AGL, SLC71A1, ENSG00000288826, CDC14A, DPH5, DPH5-DT, TAF13,
AL356488.2, SCARNA2, RBM15, RBM15-AS1, RAP1A, TRIM33, ENSG00000236480, TTF2, CD101-AS1, SPAG17, LOC105378930, LOC124904631, NBPF8, RNVU1-23, RNVU1-26, RNVU1-14, AC245014.3, RNVU1-31, POLR3C, RNF115, PEX11B, GNRHR2, LIX1L-AS1, RBM8A, ENSG00000280778,
ENSG00000289565, POLR3GL, ANKRD34A, TXNIP, RNVU1-7, NBPF11, ENSG00000232265, RNVU1-27, VPS45, ENSG00000285184, CIART, ENSG00000289041, RPRD2, FALEC, ENSA, LOC112268239, SETDB1, LYSMD1, ENSG00000163156, PSMD4, ZNF687, ZNF687-AS1, POGZ, GATAD2B, LOC101928059,
DENND4B, ENSG00000289935, AL358472.3, AQP10, SLC50A1, ENSG00000203761, LOC124904686, ARHGEF2, TSACC, CCT3, BCAN-AS2, METTL25B, ISG20L2, SLAMF8, TAGLN2, UFC1, ENSG00000289141, DUSP12, NUF2, RGS5, LOC127814295, TMCO1, ENSG00000234142, SFT2D2, SLC19A2,
Z99572.1, PRRC2C, METTL13, PRDX6, DARS2, CENPL, ZBTB37, GAS5, RASAL2, RASAL2-AS1, TOR3A, ENSG00000230124, IER5, ENSG00000289589, TPR, ODR4, DENND1B, PPP1R12B, BTG2, NUCKS1, DYRK3, DYRK3-AS1, CR2, RCOR3, NSL1,
TATDN3, FLVCR1, FLVCR1-DT, TGFB2, ENSG00000232480, IARS2, RAB3GAP2, MIA3, BROX, AIDA, PYCR2, ENSG00000255835, ENSG00000213032, ENSG00000272562, LINC01703, C1orf35, MRPL55, TRIM11, AL139288.1, H2AC25, H2BC26, RNF187, ENSG00000279306, CCSAP, GALNT2,
TTC13, ARV1, GNPAT, FSAF1, NTPCR, COA6, COA6-AS1, RBM34, ENSG00000289114, B3GALNT2, ERO1B, ACTN2, CEP170, COX20, BX323046.2, DRC8, TFB2M, CNST, SCCPDH, ZNF669, ENSG00000286747, SH3BP5L, MIR3124, LARP4B, AL513303.1,
AC025822.2, ASB13, RBM17, MCM10, SEPHS1, ENSG00000289585, CDNF, HSPA14, MSANTD7, NMT2, VIM, STAM, STAM-DT, ARL5B, SKIDA1, AL358780.1, MLLT10, OTUD1, AL512603.2, WAC, ENSG00000254635, ZNF438, AL359546.1, KIF5B, ZNF33B,
LOC105378268, BMS1, FXYD4, HNRNPF, ENSG00000230555, ZNF239, BMS1P1, ENSG00000254929, ENSG00000226964, CSTF2T, RHOBTB1, LOC107984236, AC022387.2, DNA2, CCAR1, DDX50, VPS26A, PPA1, SLC29A3, DNAJB12, MICU1, P4HA1, BMS1P4-AGAP5, GLUD1P3, BMS1P4,
ENSG00000290737, SEC24C, LOC124902453, VDAC2, RPS24, ZMIZ1-AS1, NUTM2B-AS1, LOC642361, NUTM2E, LINC00858, BMPR1A, AC067750.1, NUTM2A-AS1, KIF20B, AL157400.3, FGFBP3, FGFBP3-AS1, BTAF1, HHEX, CEP55, PDLIM1, SORBS1, CC2D2B, ENTPD1-AS1, ZNF518A,
AC021037.1, MMS19, MARVELD1, R3HCC1L, ENTPD7, AL133353.1, ERLIN1, KAZALD1-DT, FBXW4, AC010789.2, NPM3, LDB1, FBXL15, ENSG00000166272, SLK, ENSG00000289744, LOC102724351, ADD3, ADD3-AS1, ZDHHC6, VTI1A, TCF7L2, CASP7, TRUB1, RAB11FIP2,
CASC2, NANOS1, LINC03036, RGS10, FAM24B, C10orf88B, AL731577.2, ENSG00000289280, FANK1, ENSG00000283141, PWWP2B, ENSG00000226900, CALY, FUOM, AC069287.3, PKP3, TALDO1, GATD1, GATD1-DT, CRACR2B, AP006621.1, POLR2L, CHID1, PRADX, KCNQ1OT1,
PHLDA2, RRM1, HBD, ENSG00000229988, ENSG00000290652, ARFIP2, TIMM10B, ENSG00000283977, TPP1, AC091564.6, PPFIBP2, SYT9-AS1, EIF3F, TMEM41B, AMPD3, LOC124902629, ENSG00000289919, MIR8070, LINC00958, FAR1, ENSG00000254791, ENSG00000256206, RPS13, PIK3C2A, HPS5,
GTF2H1, SPTY2D1, HTATIP2, KIF18A, METTL15, ENSG00000281880, EIF3M, DEPDC7, TCP11L1, CSTF3, CSTF3-DT, CAT, PDHX, APIP, ACCS, LINC02716, PEX16, AC116021.1, CREB3L1, ATG13, HARBI1, ZNF408, ARHGAP1, CKAP5, LRP4-AS1,
ARFGAP2, NR1H3, SLC39A13, SLC39A13-AS1, PTPMT1, KBTBD4, NDUFS3, RTN4RL2, ZDHHC5, ENSG00000255139, STX3, VPS37C, TKFC, DDB1, LOC105369329, FADS3, INCENP, AP002793.1, GANAB, TTC9C, TAF6L, AP001160.2, TMEM179B, AP001160.3, NXF1,
ATL3, RTN3, SPINDOC, NAA40, ENSG00000288852, FKBP2, LOC114841035, CATSPERZ, AP005273.2, AP005273.1, SLC22A12, RASGRP2, MEN1, BATF2, VPS51, TM7SF2, AP003068.1, MRPL49, FAU, CAPN1, CAPN1-AS1, ENSG00000289883, ENSG00000279243, AP000769.6, ZNRD2,
ENSG00000260233, MIR4690, RIN1, BRMS1, ZDHHC24, ACTN3, RBM14, RBM14-RBM4, RCE1, MIR3163, POLD4, AP003419.2, RPS6KB2, TMEM134, GSTP1, NDUFV1, NDUFV1-DT, NUDT8, TBX10, ACY3, C11orf24, LOC105369363, PPP6R3, SMIM38, KRTAP5-7,
NUMA1, LRRC51, LRTOMT, LAMTOR1, ANAPC15, CLPB, PDE2A, STARD10, RELT, RAB6A, AP002770.1, MRPL48, UCP2, AP003717.4, RPS3, SNORD15A, UVRAG, ENSG00000255507, EMSY, EMSY-DT, LRRC32, ENSG00000254829, GAB2, PICALM, SLC36A4,
DEUP1, PANX1, ENDOD1, CEP57, BIRC3, MSANTD4, ALKBH8, RAB39A, NPAT, ATM, EXPH5, CFAP68, FDXACB1, ENSG00000258529, DIXDC1, LINC02762, USP28, BUD13, BUD13-DT, ZPR1, BCL9L, MIR4492, SLC37A4, C2CD2L, OAF,
SC5D, SCN3B, OR8G2P, OR8G7P, ESAM-AS1, CHEK1, ENSG00000288907, NFRKB, APLP2, GLB1L2, NINJ2, ADIPOR2, DCP1B, AC005342.1, LINC02371, FERRY3, RAD51AP1, EMG1, PHB2, ENSG00000290146, FOXJ2, FAM86FP, AC092745.5, M6PR, ENSG00000214826,
LOC374443, GABARAPL1, DUSP16, CDKN1B, APOLD1, DDX47, MGST1, KRAS, INTS13, FGFR1OP2, ERGIC2, ETFBKMT, BICD1, BICD1-AS1, DNM1L, YARS2, AC087588.3, KIF21A, YAF2, PPHLN1, PLEKHA8P1, ANO6, SLC38A4-AS1, AMIGO2, ASB8,
ENSG00000269514, CCNT1, DDX23, AC020612.3, BCDIN3D, RACGAP1, SMARCD1, COX14, AC074032.1, LARP4, DIP2B, SLC11A2, NR4A1, ATG101, EIF4B, TNS2-AS1, RARG, PFDN5, ENSG00000288663, AAAS, PCBP2, TARBP2, AC023509.3, ATP5MC2, CALCOCO1,
HOXC9, HOXC-AS1, CBX5, BLOC1S1, ENSG00000258311, RPS26, AC034102.3, SMARCC2, AC073896.4, CS, ENSG00000257303, PAN2, STAT2, INHBE, ARHGAP9, MARS1, PIP4K2C, XPOT, RASSF3-AS1, RASSF3, TMBIM4, ENSG00000228144, HELB, NUP107, LOC100507250,
MDM2, CNOT2, PRANCR, ENSG00000139323, POC1B-GALNT4, ATP2B1, ATP2B1-AS1, ENSG00000258125, SOCS2, SOCS2-AS1, NR2C1, VEZT, FGD6, LTA4H, NEDD1, IKBIP, CHPT1, AC010205.1, PARPBP, HCFC2, GLT8D2, ALDH1L2, WASHC4, TCP11L2, POLR3B,
ENSG00000258072, CORO1C, SVOP, ENSG00000279630, USP30, TCHP, ANKRD13A, ENSG00000280426, ARPC3, PPTC7, PPP1CC, PHETA1, LINC02356, PTPN11, SPRING1, RNFT2, PRKAB1, PRKAB1-AS1, RAB35, RAB35-AS1, SIRT4, DYNLL1, SRSF9, NRAV, CABP1,
RNF34, ENSG00000286586, CDK2AP1, RILPL1, SCARB1, SLC15A4, RAN, ENSG00000279940, ADGRD1, ENSG00000279455, PUS1, ENSG00000255992, EP400, AC137590.2, NOC4L, DDX51, ENSG00000280311, GOLGA3, RNU6-327P, ZNF140, LOC107984132, ENSG00000279135, EEF1AKMT1, SKA3, MRPL57,
NUP58, AL590787.1, RNF6, AL138966.2, USP12, RPL21, ENSG00000234772, ENSG00000275294, GTF3A, POMP, ENSG00000289569, SLC7A1, UBL3, CCDC169, CCDC169-SOHLH2, SPART-AS1, SPART, UFM1, LINC00571, MRPS31, ELF1, KBTBD6, KBTBD6-DT, MTRF1, NAA16,
DGKH, GTF2F2, MED4, RCBTB1, KPNA3, AL136301.1, TRIM13, MIR3613, WDFY2, DHRS12, ENSG00000231856, ENSG00000279677, ATP7B, ALG11, NEK3, VPS36, SUGT1, SUGT1-DT, DIAPH3, LINC00383, TBC1D4, COMMD6, POU4F1, RBM26, RBM26-AS1,
SPRY2, ENSG00000289887, DNAJC3, DNAJC3-DT, AL442067.3, IPO5, ENSG00000280734, ZIC2, AL355338.1, FGF14-IT1, FGF14-AS2, BIVM, POGLUT2, BIVM-ERCC5, ERCC5, ARGLU1, ENSG00000272274, CARS2, ING1, PRECSIT, ANKRD10, ENSG00000233695, TTC5, AL356019.1, ANG,
RNASE4, ENSG00000259171, DAD1, PRMT5, PRMT5-DT, SLC7A8, THTPA, IRF9, CHMP4A, ENSG00000254692, GMPR2, NEDD8, NEDD8-MDP1, RABGGTA, AL096870.6, AL096870.8, DHRS1, NOP9, SCFD1, COCH, AP4S1, STRN3, HEATR5A, HEATR5A-DT, DTD2,
ENSG00000203546, RNU6-8, EGLN3, EAPP, SRP54, ENSG00000258704, ENSG00000151327, NFKBIA, PAX9, KLHDC2, RN7SL2, AL627171.1, ENSG00000282885, L2HGDH, DMAC2L, CDKL1, AL359397.1, MAP4K5, ATL1, PYGL, PSMC6, STYX, GNPNAT1, GNPNAT1-DT, GMFB,
GCH1, FBXO34, FBXO34-AS1, KTN1, KTN1-AS1, TMEM260, LOC124903324, ENSG00000258592, AP5M1, EXOC5, DAAM1, SIX4, TRMT5, SLC38A6, SNAPC1, KCNH5, ENSG00000261242, ZBTB25, ZBTB1, FNTB, ARG2, ZFYVE26, ZFP36L1, MED6, MAP3K9,
MAP3K9-DT, DCAF4, ENSG00000252839, MIDEAS, ZNF410, ALDH6A1, LIN52, MLH3, ENSG00000259687, TTLL5, ERG28, GPATCH2L, AC016526.4, LINC02288, CIPC, ENSG00000259164, STON2, SEL1L, PTPN21, AL162171.1, ZC3H14, DGLUCY, BTBD7, UNC79, AL122023.1,
VRK1, CYP46A1, ANKRD9, TRMT61A, ENSG00000260285, KLC1, CLBA1, CDCA4, BRF1, TEDC1, NIPA2, TUBGCP5, MKRN3, TJP1, AC022613.2, FMN1, LOC105370759, LPCAT4, DPH6, DPH6-DT, CDIN1, AC078909.1, CCDC32, KNL1, GCHFR,
ENSG00000259405, OIP5, NUSAP1, SNAP23, TP53BP1, MAP1A, SPG11, SORD, BLOC1S6, ENSG00000260170, AC090527.3, DTWD1, FAM227B, SLC27A2, USP8, AP4E1, ENSG00000273674, SCG3, TMOD2, LYSMD2, AC026770.1, MNS1, ZNF280D, CCNB2, VPS13C,
ENSG00000259251, RPS27L, SNX1, TRIP4, PIF1, DPP8, SLC24A1, INTS14, TIPIN, PIAS1, FEM1B, ENSG00000260657, ANP32A, RPLP1, PKM, ADPGK, ADPGK-AS1, NPTN, STOML1, AC090826.2, SEMA7A, EDC3, CPLX3, SCAMP2, RPP25,
ENSG00000260483, SNUPN, ENSG00000260235, ENSG00000246877, UBE2Q2, ETFA, SKIC8, AC090607.5, IREB2, TMED3, ZFAND6, ENSG00000259692, MEX3B, CPEB1, CPEB1-AS1, C15orf40, ENSG00000260608, ENSG00000288850, SH3GL3, UBE2Q2P7, AC136698.1, ENSG00000290688, UBE2Q2P1, LINC00933, ENSG00000176700,
ENSG00000291159, ENSG00000259560, TICRR, GDPGP1, CIB1, ENSG00000284626, TTLL13, ENSG00000261147, NGRN, ENSG00000275674, ENSG00000259424, MEF2A, TARS3, UBE2Q2P13, AC140725.1, MIR1302-10, WASH3P, RHBDF1, NPRL3, MRPL28, NME4, STUB1-DT, ANTKMT, RPUSD1, CHTF18,
AL031008.1, SOX8, CEROX1, CRAMP1, IFT140, HAGH, FAHD1, MSRB1, SNORA78, PGP, ECI1, CCNF, SRRM2, PRSS21, ENSG00000289222, FLYWCH1, AC108134.2, ZNF263, TIGD7, ZNF75A, ZNF174, ZSCAN32, ENSG00000280063, PAM16, VASN,
AC026458.2, CARHSP1-DT, AC087190.2, RMI2, LOC105371083, ENSG00000262420, SNX29, NPIPB2, PDXDC1, NDE1, MARF1, MIR484, CEP20, NOMO3, ARL6IP1, ENSG00000260342, GPRC5B, REXO5, ERI2, ENSG00000283421, OTOA, UQCRC2, AC092119.2, MOSMO, AC092119.3,
EEF2K, CDR2, CDR2-DT, USP31, PRKCB, RBBP6, AC145285.6, SH2B1, TUFM, AC133550.3, RABEP2, KIF22, AC009133.2, ENSG00000280607, SEZ6L2, ASPHD1, KCTD13, ENSG00000247735, AC116348.1, ZNF768, ENSG00000278922, ENSG00000288983, ENSG00000280211, HSD3B7, ZNF668,
ZNF646, VKORC1, ENSG00000255439, KAT8, AC135050.5, PRSS8, ENSG00000261239, SHCBP1, VPS35, ORC6, GPT2, DNAJA2, DNAJA2-DT, ABCC12, LONP2, N4BP1, ENSG00000289119, ENSG00000260031, AKTIP, RSPRY1, PSME3IP1, ARL2BP, LOC388282, GINS3, AC009118.2,
CMTM3, PDP2, CBFB, TRADD, E2F4, PLEKHG4, CENPT, NUTF2, EDC4, DUS2, DDX28, TANGO6, NQO1, NQO1-DT, NOB1, PDXDC2P-NPIPB14P, PDXDC2P, ENSG00000290709, AARS1, DDX19B, IL34, ENSG00000260156, VAC14, ATXN1L, DHX38,
TXNL4B, PSMD7, PSMD7-DT, GLG1, WDR59, TMEM231, AC025287.2, KARS1, ENSG00000166848, ENSG00000287194, CMC2, CENPN, ENSG00000286221, MPHOSPH6, ENSG00000261029, WFDC1, COTL1, AC025280.2, MIR5093, GINS2, ENSG00000260795, FBXO31, ZCCHC14, ENSG00000260498, ZC3H18,
ENSG00000289151, RNU6-430P, VPS9D1-AS1, TUBB3, DRC4, MYO1C, RILP, PRPF8, AC130343.2, MIR22, MIR22HG, MIR212, MIR132, CTNS, SHPK, ENSG00000262304, P2RX5, P2RX5-TAX1BP3, CHRNE, PFN1, SPAG7, AC004771.4, NLRP1, SLC16A13, DLG4,
ACADVL, KCTD11, PLSCR3, CNTROB, TRAPPC1, SNORD118, BORCS6, RPL26, ENSG00000263809, ENSG00000288750, MYH10, SCO1, ADPRM, HS3ST3A1, TRIM16, FLCN, ENSG00000264187, MED9, MIR6777, ALKBH5, MIEF2, PRPSAP2, ENSG00000289213, AC007952.4, SNORD3D,
ENSG00000227685, ENSG00000266364, ENSG00000233098, CCDC144NL, WSB1, MIR4522, POLDIP2, VMA12, ENSG00000258924, SARM1, ALDOC, PROCA1, FAM222B, ERAL1, NUFIP2, TAOK1, AC068025.1, MIR4523, BLMH, GOSR1, ENSG00000290928, NF1, MIR4733HG, MIR4733, CDK5R1,
MYO1D, MYO1D-DT, TMEM98, RAD51D, LOC105371749, PSMB3, PIP4K2B, RPL19, FBXL20, AC005288.1, PPP1R1B, PNMT, MIEN1, IKZF3, THRA, ENSG00000287644, STAT3, ATP6V0A1, AARSD1, PTGES3L-AARSD1, RUNDC1, PTGES3L, VAT1, RND2, ENSG00000261514,
TMEM101, LSM12, HDAC5, ATXN7L3, UBTF, CCDC43, ENSG00000279879, EFTUD2, DNAAF19, KIF18B, ENSG00000267334, NMT1, DCAKD, MAP3K14, PLEKHM1, LRRC46, MRPL10, SNF8, ENSG00000289021, IGF2BP1, AC091133.3, XYLT2, ENSG00000253102, TOB1, TOB1-AS1,
AC005920.1, AC005920.3, COIL, VEZF1, ENSG00000280233, SRSF1, ENSG00000266086, ENSG00000279069, MTMR4, ENSG00000289147, YPEL2, CLTC, AC091271.1, VMP1, PTRH2, TUBD1, RPS6KB1, USP32, MED13, ENSG00000289293, METTL2A, MAP3K3, STRADA, SMARCD2, TCAM1P,
TEX2, POLG2, AMZ2P1, AXIN2, PRKCA, HELZ, ENSG00000266473, NOL11, BPTF, C17orf58, PRKAR1A, ENSG00000230258, VCF1, MTNAP1, FDXR, HID1, ENSG00000270993, SUMO2, NUP85, MIF4GD, MIF4GD-DT, GRB2, MIR3678, SMIM5, ACOX1,
TEN1, TEN1-CDK3, UBALD2, SNHG16, AC015802.4, SEPTIN9, TMC6, ENSG00000267676, PGS1, ENSG00000262772, ENDOV, RNF213-AS1, BAHCC1, ENSG00000278200, ENSG00000289140, AC139530.1, ENSG00000262660, MRPL12, PCYT2, MAFG, MILIP, LRRC45, CENPX, AC132872.2, HEXD

Transcription factor: MNT (MAX network transcriptional repressor)
